Epilepsia Partialis Continua
Rattus norvegicus, Rat Genome Database disease ontology annotations

A variant of epilepsy characterized by continuous focal jerking of a body part over a period of hours, days, or even years without spreading to other body regions. Contractions may be aggravated by movement and are reduced, but not abolished during sleep. ELECTROENCEPHALOGRAPHY demonstrates epileptiform (spike and wave) discharges over the hemisphere opposite to the affected limb in most instances. The repetitive movements may originate from the CEREBRAL CORTEX or from subcortical structures (e.g., BRAIN STEM; BASAL GANGLIA). This condition is associated with Russian Spring and Summer encephalitis (see ENCEPHALITIS, TICK BORNE); Rasmussen syndrome (see ENCEPHALITIS); MULTIPLE SCLEROSIS; DIABETES MELLITUS; BRAIN NEOPLASMS; and CEREBROVASCULAR DISORDERS. (From Brain, 1996 April;119(pt2):393-407; Epilepsia 1993;34;Suppl 1:S29-S36; and Adams et al., Principles of Neurology, 6th ed, p319)

Identifier: DOID:9006076
Synonyms: Chronic Progressive Epilepsia Partialis Continua; Kojevnikov's Epilepsies; Kojevnikov's Epilepsy; Kojevnikov Epilepsy; Kojewnikov's Epilepsy; Kojewnikov Epilepsy
Parent terms: is a status epilepticus
Evidence codes: ISO sequence orthology

Genes annotated directly (2):
- Polg (DNA polymerase gamma, catalytic subunit): ISO from ClinVar PMID:12210792
- Pnpla8 (patatin like domain 8, phospholipase A2): ISO from ClinVar PMID:25741868
